Organism: Homo sapiens
Source: Harmonizome dataset DisGeNET Gene-Phenotype Associations
Set type: phenotype
Association: gene-phenotype associations curated from genetic association studies
Measurement: genetic association by data aggregation from genome-wide association and other genetic association studies

Genes (17):
- BCOR (BCL6 corepressor)
- CDH23 (cadherin related 23)
- FIP1L1 (factor interacting with PAPOLA and CPSF1)
- FLI1 (Fli-1 proto-oncogene, ETS transcription factor)
- FST (follistatin)
- IRF2BP2 (interferon regulatory factor 2 binding protein 2)
- NABP1 (nucleic acid binding protein 1)
- NPM1 (nucleophosmin 1)
- NUMA1 (nuclear mitotic apparatus protein 1)
- PML (PML nuclear body scaffold)
- PRKAR1A (protein kinase cAMP-dependent type I regulatory subunit alpha)
- RARA (retinoic acid receptor alpha)
- STAT3 (signal transducer and activator of transcription 3)
- STAT5B (signal transducer and activator of transcription 5B)
- TBL1XR1 (TBL1X/Y related 1)
- USP8 (ubiquitin specific peptidase 8)
- ZBTB16 (zinc finger and BTB domain containing 16)

Set: Metrorrhagia
Bleeding at irregular intervals. (Human Phenotype Ontology, HP_0100608)
Link: https://www.disgenet.org/browser/0/1/0/C0025874
